Gene set: PGM3
Species: Homo sapiens
Database: Harmonizome dataset Pathway Commons Protein-Protein Interactions
Description: phosphoglucomutase 3. This gene encodes a member of the phosphohexose mutase family. The encoded protein mediates both glycogen formation and utilization by catalyzing the interconversion of glucose-1-phosphate and glucose-6-phosphate. A non-synonymous single nucleotide polymorphism in this gene may play a role in resistance to diabetic nephropathy and neuropathy. Alternatively spliced transcript variants encoding multiple isoforms have been observed for this gene. [provided by RefSeq, Dec 2010] (NCBI Entrez Gene Database, 5238)
Link: http://www.ncbi.nlm.nih.gov/gene/5238
Set type: interacting protein
Association: protein-protein associations from low-throughput or high-throughput protein-protein interaction data
Measurement: association by data aggregation

Genes (165):
MSH5, RPS3, RPS15A, RPS23, RPS8, TUBA1A, SLC25A22, CNP, RPL23, SENP3, COQ8A, LRRC47, NTPCR, KIF2A, BAG3, DDX3X, LDHB, NOMO2, CYFIP2, PTCD3, H2BC3, SF3B3, DPM3, RPL11, ALDH8A1,
TUBG1, KPNB1, EEF1G, RPS14, ATP2A2, PSMD2, LDHAL6A, POLD1, RPL14, SLFN5, CALML5, IPO5, RACK1, DHX16, IQGAP3, EIF3L, DNAJA1, PKM, MTHFD2, MMS19, FARSA, RO60, NUP107, LDHA, RPL23A,
PFKP, NAT1, RPL19, HNF4A, APP, SLC25A6, H2AC19, YME1L1, AP3B1, VPS4A, TOR1AIP1, NDUFB4, HNRNPH3, RPL10A, PSMD6, EFTUD2, DDX5, SPTLC1, PRPF6, SLC25A5, PSMC6, IGKC, AFG3L2, SLC25A11, ATP5F1A,
RPL24, TUFM, SMAP1, MSH2, DIS3, RPS11, HK1, THOC1, MCM3, MAGED2, YWHAE, ABCE1, LAS1L, RBM39, CCT3, IGHA1, UBE3C, ACTR1B, NUCLEOLIN, PYCR1, HACD3, RPL13, DCP2, WDR5, AP2M1,
RPS27, RPS3A, NEDD8, TP53, MOGS, DDB1, AIFM1, HELLS, CUL3, MYO1C, RPS5, WASF1, ATP5PO, RPLP0, MYO1B, CCT5, KHSRP, RPS4Y1, HNRNPR, UBC, GTF2I, RPS19, COPE, CKAP5, LRRK2,
WASF2, SLC25A4, SPRTN, ACLY, PHB1, TRAP1, RPS7, ACTA1, EEF2, DIAPH1, ACTG1, MYL1, CYFIP1, NUP160, PCNA, SFXN1, RPL12, HSPB1, LBR, NUP133, COPG2, RPS16, SAMHD1, RPL3, SLC25A1,
SSR4, RPS20, CDK2, RPS2, COX6C, CAMK2G, PYGB, SF3B2, MYL6, PTGS2, AP1G2, PSMD5, NCLN, ACSL5, MYO1D
